# Trim65

Organism: Mus musculus
Source: miEAA, miRTarBase mature

microRNAs (13):
mmu-miR-210-3p mmu-miR-345-5p mmu-miR-382-5p mmu-miR-466d-5p mmu-miR-466h-5p mmu-miR-466i-5p mmu-miR-466j mmu-miR-466k mmu-miR-466l-5p mmu-miR-466m-5p mmu-miR-466n-5p mmu-miR-574-5p mmu-miR-669m-5p
